Organism: Homo sapiens
Source: Gene Ontology annotations
Aspect: molecular function
Evidence codes: IDA direct assay; IEA electronic annotation

Genes annotated directly (2):
- ACTMAP (actin maturation protease): enables, IDA PMID:36173861
- BLMH (bleomycin hydrolase): enables, IEA

GO term: cysteine-type aminopeptidase activity
Catalysis of the hydrolysis of a single N-terminal amino acid residue from a polypeptide chain by a mechanism in which the sulfhydryl group of a cysteine residue at the active center acts as a nucleophile.
Identifier: GO:0070005
Parent terms: is a aminopeptidase activity; is a cysteine-type exopeptidase activity
